Organism: Rattus norvegicus
Source: Gene Ontology annotations
Aspect: biological process
Evidence codes: IBA biological aspect of ancestor; IDA direct assay; IEA electronic annotation; IMP mutant phenotype; ISO sequence orthology

Genes annotated directly (8):
- Fshr (follicle stimulating hormone receptor): involved in, IDA PMID:15050368
- Lrp2 (LDL receptor related protein 2): involved in, IMP PMID:14657389; IMP (has input App; occurs in choroid plexus epithelial cell; has end location blood serum; has start location cerebrospinal fluid; has input Alb) PMID:16306401; IMP PMID:16801528
- Mfsd2a (MFSD2 lysolipid transporter A, lysophospholipid): involved in, IEA; ISO
- Ptafr (platelet-activating factor receptor): involved in, IMP PMID:9664076
- Rab17 (RAB17, member RAS oncogene family): involved in, IEA; ISO
- Src (SRC proto-oncogene, non-receptor tyrosine kinase): involved in, IDA PMID:15007081
- Tg (thyroglobulin): involved in, IDA PMID:12809172
- Uso1 (USO1 vesicle transport factor): involved in, IDA PMID:7831324; IBA

Genes annotated directly: involved in, ISO (6):
Ager, Gpihbp1, Igf1r, Ldlr, Scarb1, Vps35

Further genes annotated to more specific terms (12):
Fcmr Pigr Picalm Rab11b Rab5a Lrp1 Gp2 Lrpap1 Rab11a Cd300lg Cltc Rab5al1

GO term: transcytosis
The directed movement of endocytosed material through the cell and its exocytosis from the plasma membrane at the opposite side.
Identifier: GO:0045056
Parent terms: is a vesicle-mediated transport; is a multicellular organismal process
Child terms with annotated genes: antigen transcytosis by M cells in mucosal-associated lymphoid tissue (1); immunoglobulin transcytosis in epithelial cells (4); amyloid-beta clearance by transcytosis (8)
